Organism: Homo sapiens
Source: Harmonizome dataset CCLE Cell Line Gene Mutation Profiles
Set type: cell line
Association: gene-cell line associations by mutation of gene in cell line
Measurement: gene mutation by hybrid capture sequencing

Genes (84):
AAK1 ACACA ADAM17 ADAM28 ADGRG4 AKAP12 AKAP9 ALK ALPK1 ALPK2 AMER1 AURKC BIRC6 BMP2K BRIP1 BTG1 CACNB2 CDH1 CDK12 CEP43 CHD1 CLTCL1 CTLA4 DAPK2 DIP2C
DYRK1A EHBP1 EP300 EPHA6 ERBB4 ETV1 FLI1 FN1 GRIA3 GUCY2C HDAC4 HNF1A HSPA1B ILK ITPR2 JUND KLK7 LRP2 MAF MAML3 MAP2K1 MAP3K1 MAP3K14 MAP4K4 MAPK8
MAPKAPK3 MSH3 MYB NCAM1 NEK3 NFATC1 NLRP3 NOTCH3 NPR1 NPRL2 NR1H2 NUTM1 PABPN1 PAX3 PDE4DIP PIK3R1 PLAG1 PRKDC RAP1GDS1 RBPJ RECQL4 REM1 SDHD SIK3 SLC6A8
STK25 STK31 TEX14 TLK1 TP53 TP63 TRPS1 TTN VEGFC

Gene set: KELLY
